# prmt7

Organism: Homo sapiens
Source: Harmonizome dataset GeneRIF Biological Term Annotations
Set type: biological term
Association: gene-biological term associations from literature-supported statements describing functions of genes
Measurement: association by literature curation

protein arginine methyltransferase 7. Arginine methylation is an apparently irreversible protein modification catalyzed by arginine methyltransferases, such as PMT7, using S-adenosylmethionine (AdoMet) as the methyl donor. Arginine methylation is implicated in signal transduction, RNA transport, and RNA splicing (Miranda et al., 2004 [PubMed 15044439]).[supplied by OMIM, Mar 2008] (NCBI Entrez Gene Database, 54496)

Genes (4):
H3C14 POLD1 PRMT5 PRMT7
